BRF2
Homo sapiens, Enrichr library Transcription Factor PPIs

Set type: proteins that physically interact with the named protein or belong to its complex

Genes (60):
XPO4, DDX20, SMAP1, COPG1, PDXDC2P, UBC, FANCI, CHP1, MTFP1, IPO4, ARL1, DPM1, HLTF, TIMM23, PDS5A, ZW10, KDELR1, RBL2, PDHB, HSPB1, ABCD3, DNAAF5, CLASP2, IARS1, GEMIN4,
PSMD3, SLC3A2, AUP1, ATAD3A, MYO1B, SF3B1, ATP2A3, CCDC59, UNC45A, SSR1, SMPD4, NOC2L, XPO6, XPO7, TMEM33, COPB2, HSD17B11, GCN1, OBI1, TMEM147, SSR3, TBP, AIFM1, MCM7, SRPRB,
PCID2, MMS19, SNAPC4, USP9Y, HACD3, TTC27, SURF4, NUP93, MARS1, TNPO3
